Disease: peroxisome biogenesis disorder 4B
Species: Rattus norvegicus
Database: Rat Genome Database disease ontology annotations
Description: A peroxisomal biogenesis disorder that is characterized by the overlapping phenotypes of neonatal adrenoleukodystrophy and infantile Refsum disease and that has material basis in homozygous or compound heterozygous mutation in the PEX6 gene on chromosome 6p21.1, or overexpression of a heterozygous mutation in PEX6 due to allelic expression imbalance resulting from a polymorphism on the mutant allele in the PEX6 3-prime UTR.
Identifier: DOID:0081433
Synonyms: PBD4B; SCABD1; spinocerebellar ataxia with blindness and deafness 1
Parent terms: is a autosomal dominant disease; is a autosomal recessive disease; is a peroxisomal biogenesis disorder
Evidence codes: ISO sequence orthology

Genes annotated directly (1):
- Pex6 (peroxisomal biogenesis factor 6): ISO from OMIM; ISO from ClinVar PMID:10408779
